Organism: Homo sapiens
Source: Enrichr library Rummagene transcription factors
Set type: gene sets mined from supplementary tables of open-access papers
Resource: https://rummagene.com/

Genes (1173):
UBE2H CRACR2B ART5 WWC2 RNF182 BCAR3 NEDD4 STON1-GTF2A1L RHOU YBX3 PABIR2 SELENON RPS27L KPNA3 YWHAZ HEXIM1 CDCA2 DAB1 RASSF4 VEPH1 ABCA1 KAZN FBN1 AJUBA CGNL1
ASB9 CA12 RNF6 TMEM87B CEACAM1 DCPH1 DDB2 ZNF521 TXK GLIPR2 F2RL1 GPRC5A H4C3 PSG8 S100A11 GBP1 RHBDF1 SMAD1 PRICKLE2 PTPN14 LGALS1 MYH3 RFFL IGF2BP2 MGAT2
ITGA9 CEP55 CAMK2D STRADB LOX ISG15 BLOC1S2 PTTG1 SHISA5 PLD1 ARHGDIB PID1 TGIF1 MEGF10 MOV10 B4GALT6 DHCR24 PSG1 MAN1A1 STOM TRAM1 CDH20 TLR1 CRYM FXYD5
LONRF2 GRB14 DBF4 ARHGAP28 LRRC8B TLR2 STK17B LRP1 LAMC2 TENT5A APCDD1 NELL2 FGF5 EHBP1L1 HACD2 DYNC2H1 ADAMTS20 GSTO1 TRIM25 ACSL3 ALOX5AP SH2D5 TLR4 PPA2 LPCAT2
VOPP1 EHBP1 CREB3L1 ARHGEF6 OPTN B4GALT1 KIF1C EIF2S3 ANXA1 ADRB2 C8orf44-SGK3 CLCF1 ECSCR FAP ATP2B4 UACA KIRREL1 S1PR1 GDF6 HCCS FAT4 INSYN2B SEC63 FBLN1 FAS
HEG1 NQO1 RAI14 GBP2 FOS QKI HS2ST1 MME FIBIN RBPMS PPFIBP1 IFITM2 TRIM63 RRBP1 CDH7 P4HA1 RRAGC SLC37A1 CUL1 NRG1 EPHB3 PIK3CB GPR37 LARP6 FILIP1L
SLCO2A1 SERPINB1 EFNA4 RAPGEF5 FGFR2 LIMS1 MOV10L1 TJP2 TLR6 WNT5A SMCO3 GPC1 SMNDC1 CDC50B PABPC4L JADE2 GAB3 FADS2 SFT2D1 DRAM1 DOCK11 AMOT RIGI ITM2A IFI44
NALCN PDE7B TAP1 SLC38A11 ITGA5 FRMD6 TNS3 AKR1B10 CEP170B MX1 RREB1 TRANK1 H4C16 RIC1 CYRIA PYGL SNAP23 DNAJC2 PLCL1 DOCK5 MATN2 MRC2 LRP1B EOGT VAT1L
TFPI S100A6 COLGALT2 HEBP1 CDC50A ATP8A2 DNAI1 IDH1 NHSL3 ADCY8 BTN2A2 TRIP6 HPX ITGB5 PPP1R3C HSDL2 INO80 MEIS1 CCNB1 ADAMTS16 COL18A1 ODAPH CYTL1 MBD6 EDN3
RND3 CDKN1A IFIT2 UFL1 SPDL1 TGFB3 SLC47A2 BCL3 MAP1LC3B ROR1 NFE2 CDON COPZ2 STK26 MGP MNDA TRPS1 CEACAM6 MANBA SRPX2 LMAN1 BAG2 PTTG2 NUP62CL PTHLH
NFIA SEMA3E ANKRD2 TSLIG3B ERICH5 CD59 BHLHE40 PON2 TNFRSF10D RGS2 RFX7 INPP4B MOB3B DDIT4 PDGFA S100A3 NDNF CATIP DEPDC1 ERBB3 ABI3BP SGCD SERPINC1 KCNK13 ARHGAP10
MANF ACP3 PRSS23 SLC39A8 PPARG IRF9 GABRA2 ANTXR2 SYPL1 RPEL1 GRIA3 THY1 ANXA5 HSPG2 HES1 FRRS1 PCDHB2 OSR2 MAP3K14 PDLIM1 NFATC2 NFE2L2 ADORA2B SLFN5 CALCRL
PPP2R2A ATP1A1 PSG4 NPAS2 CCDC85A YAP1 HOATZ EPB41L2 EPHA2 PDGFC IFI44L BAK1 BTN2A1 USP24 ME1 HECTD2 RAB13 H4C2 SCN1B NRP1 NLRC5 GRAMD2B BMP2K TRPV4 LRRC8E
FERMT1 SIPA1L2 PPIC PODXL LHX8 ABCC2 GFPT2 L3MBTL3 SGK3 CRYBG1 NAV1 SLC47A1 LDHA SLC30A1 LRRC17 CDC20 HNMT CHRNA9 ERAP1 ZNF217 PSME1 IQGAP1 SLC66A3 TTC27 MYO5C
CTSV ANKRD52 RAB43 PLEKHF2 SDCBP KCTD9 LRRK2 PBX1 IGSF3 PRR13 PPP1R15A PHLDA1 LIFR PADI3 INSYN2A ITGA6 NRIP3 ZCCHC24 SLC7A11 STEAP1B BMAL2 ATF3 EIF2S3B PLPP4 MUC1
SRPX SON S1PR3 FGFRL1 KDR CTSS TMEM154 ART4 H4C6 TLCD2 PACS1 SPINK6 RNPEP TPM1 CEACAM21 REST EPG5 CYBRD1 WWTR1 S100A10 TJP1 CYSTM1 NLGN1 LAMP5 LMNA
B2M CMPK2 SOCS3 NIPAL1 TAX1BP1 SMAD3 CASP6 ZNF267 LNX1 CCNYL1 PSG7 STYX NSDHL SLC8A1 MAK CXCL10 MX2 EEA1 PPL RDX ARHGAP21 NIBAN1 SLC9A1 TMED5 SLC12A4
NRCAM ANXA11 PNPLA3 XAF1 RIMS2 SOX2 LAMB3 ITSN2 PTPN12 RUNX2 IBTK KLHL36 JCAD QSOX1 EIF2AK4 S100A16 DNAJC13 TMEM200B BTG2 PLEKHA7 PLS3 AHNAK SPRY1 GALNT1 HAS3
MT1X EMP1 DNAJB4 OSTM1 ARHGAP29 TNFAIP8 CCNYL2 LYPD6B AHNAK2 CARMIL1 SMO ZFP36L1 ITGB1 APOBEC3H RBPMS2 ALS2 PSG3 SH3BP5 FZD6 MOCOS APOBEC3D CCNYL3 RPE DBI WWC1
HACD1 FAM114A1 PEA15 CCDC169 NAMPT AIFM2 ITGA3 NR1D1 H4C11 MID1 MYPN SGCE HTRA1 LIMA1 ANXA4 EPS8 RGS10 SLC6A4 NPEPPS PDGFD BCL2L12 ADAMTS6 TLCD4 TNKS2 DCC
ARHGAP5 H4C5 UTRN NTS RUNX1T1 TMSB4X KIAA1217 TEP1 PDIA5 VCAN NMI ODC1 AMFR TEX36 ITGA4 SCN11A CD109 ST6GAL1 BMP1 LHFPL6 SDC2 ABLIM1 UGGT2 SAMD9L GPR87
RRAS2 COTL1 IKZF2 ANGPTL1 MICALL2 ADAM9 CRISPLD1 FGF2 PSME4 BST1 FUCA2 FBLN5 EHD2 PARP9 CEP112 ECM2 USP18 SEMA5A EFHD2 CSF1 EFNB2 DEPDC7 PCYT2 SLC17A8 COL7A1
AXL SLC16A9 KCNE4 ASAP1 DDIT3 REXO5 ACTN2 IL13RA1 RAP2B RUNX1 ATP8B3 HRH1 FRMD4A AKR1B15 HSP90B1 PCDHGA10 MAML2 EDEM1 NOTCH3 TNS2 TPPP3 LGI1 CREB3L2 MYOF PTTG3P
VDR LRRC15 VMP1 MERTK MALT1 GRIN2C IRAK4 PTGR1 LYST RBM47 SERTM2 LUZP1 ALPK2 SCRG1 IGFBP7 TRABD2B TGM4 APOBEC3F CMKLR1 TNNI1 PHEX NEK6 MAP3K8 DIO2 MYLK2
PRKCH LYPD6 LCAT LGR4 SLIT2 DEPP1 GALNT7 IFIT1B HMGB1 ANKRD33B SNX5 SPEG PRNP TMEM37 WLS AMOTL2 PRIM2 GEM GBE1 MBNL2 SMIM32 GXYLT2 ZNF703 SUSD5 TMTC1
PBXIP1 MVD CHST15 PIEZO1 KCNN3 SVEP1 TTC39B PTGER2 ACAT2 EFCAB14 CUTC PTGFR IL1R1 MMP14 COL3A1 PDP1 CFAP299 SLFN12 PHLDA3 CAST RIT1 POU2F3 MCUB CSRP2 OAS2
MACF1 SMPDL3A SYTL2 MICAL3 PIWIL4 NACC2 PLEKHH2 ECT2 RBM43 STK3 CHPT1 CAV1 NFAT5 ITGBL1 PDIA3 ZC3H7A BNC2 LMO4 BASP1 NABP1 LDAF1 UGP2 CTHRC1 H4C13 MDFI
ADAM12 SLC16A12 GFRA1 QPCT CCDC148 TAGLN2 DUOX1 NPC2 RILPL2 IFI35 STX16 SLC6A16 AMIGO2 ZFHX4 RRAD ANXA2P2 PLN CIT PTP4A1 SPATA18 SERPINB9 MAN2A1 NFE2L3 TNFRSF9 HERC6
ARHGAP18 PKM IL31RA SIX4 MBOAT1 SPSB1 ADAMTS15 SLC25A30 NPY KCNN4 IRX3 MR1 OGFRL1 TPBG GPX8 DCTD KRT8 SPATS2L SPOPL IRF1 CEACAM5 DCN SP100 NUDT4 PALS1
TPST1 ST3GAL1 IGFBP4 DKK3 HMMR GCLM E2F7 IL6R SSC5D CENPE C1GALT1 FNDC3B HACD4 SORBS3 HEXB SIX5 BAMBI PLAGL1 PLK2 FZD8 EDEM3 PROM1 MNS1 EMP3 BDKRB1
TIGAR SEMA3C GJA1 SP140L RGS20 SFRP1 GNG12 SEMA3A ABHD4 HMOX1 PTGFRN MPDZ BTBD19 NAGS ANKRD50 CAPN2 IQGAP2 KDELR3 RNF213 GBP3 CFAP54 KTN1 GPM6B PLP1 TMTC2
GYG1 MAP1LC3B2 ANXA3 RAB31 KMT2D GAS2L3 NEB SSR3 CMPK1 NEK10 MGARP KCNMA1 GRAMD1C CCDC3 CEACAM7 RAB32 LRATD2 EBF1 CPA4 FREM1 H4C4 RSAD2 DOCK1 SYTL5 NTN4
ZNF385A PPP2R5A PHF11 STEAP1 FHIP2A TEAD2 CD44 PLAU H4C8 KCNAB1 MSX1 YES1 ADAM33 SFRP4 TNFRSF10C SNTB1 TENT5C ANXA2 PSTPIP2 NOTCH2 ADAMTS3 ACSF2 SPACDR OCLN TIAL1
PAK2 MTCL1 HSBP1L1 TTLL7 IER5 CKAP4 DROSHA SP110 TEC HSD17B3 UBTD1 CATSPERT PDE5A CTSL ATN1 LAYN SYT9 TMEM217 GDF15 SLC22A1 CLIP1 FTH1 RGL1 PTX3 ARHGEF26
FKBP11 IL15 LIPG TUBB6 MCU H4C1 SCG2 TNFRSF10A GPC4 TRIM59 SUCLG2 TGFB1 SPRY2 LEPR PARP14 SEC24D HGF SEMA3D TNFRSF10B DCBLD2 PALMD MCTP2 LRATD1 NID1 SOX6
TMEM63A SMG1 GSG1 P3H2 BAG3 PHLDB2 SOCS1 NPHP3 SLC38A6 ELF4 ANKRD45 PLEKHA2 CPS1 STARD8 H4C15 GLIS2 GASK1B MDM2 NEK7 HSPA5 TRIO CASP8 ANP32B NT5E HPD
JAM2 PLCE1 ZNF467 H4C12 KPNA4 EPHX4 PSMB9 FUS LDLRAP1 SGO2 CPED1 H4C14 POLR2A LAMP2 CRYZ ISOC1 CORIN ELK3 CRTAP ARRDC3 LUM VLDLR FAM111A TBC1D1 SLC38A4
PLSCR1 SQSTM1 GLO1 UPP1 ANO4 HTR7 NOTCH1 PIK3CD MEST FBXO32 ARHGAP20 BAIAP2L2 TNFRSF1A FSTL1 EVI2A PRSS35 CAVIN2 CTNNAL1 TOM1L1 LACC1 SPRN ADAMTS5 LDB2 SESN2 PSMA4
IRF7 MAOB ADGRG1 IKBIP RGS16 EDNRB PTPRE HKDC1 CDH18 APOBEC3G KCNJ2 HAS2 VDAC1 PYHIN1 SBSPON IFIH1 PDS5B SOX5 CNTN3 TNFSF9 GXYLT1 CSPG4 PALLD PTN TWSG1
COL5A2 PLK1 ARSJ NR3C1 OLFML2A WTIP COL11A1 AKAP7 STON1 ARPC1B NPAS3 TMEM144 PSG6 LYPD1 TNNT2 LTBP1 LANCL3 TRIM9 LMCD1 ST3GAL5 TNFRSF19 PTPRG DTX3L GAP43 ANKRD28
OSGIN1 CDCP1 ITPKB EIF2AK3 TYRP1 KIF13A ZNF106 FABP3 PMAIP1 NFATC4 LURAP1L LCP1 ENC1 ASPH B3GNT5 MB21D2 TARS3 COL27A1 IFITM3 GAD1 PCGF5 PDGFRL SCARA3 ITGA2 BFSP1
IFIT1 EGFLAM ASPN FZD7 MYBL1 IL6ST PLAT GLRX3 HMGCS1 PXN SLCO3A1 PROCR FLVCR2 CACNA2D3 OASL DNMBP FLACC1 TGFBR2 RHOC IRAG2 TLR3 YARS1 SPARC THBS2 COL1A1
USP41P UCN2 P4HA2 ADGRL3 VXN LAD1 SP140 USP14 SVIL CCDC80 GABRA4 FANK1 NHS HERC4 LRP4 ADAMTS12 FBXO6 GABRP PLEKHA5 TGFBI SLC30A10 PRKAG2 SYT6 KCNK1 ALPK1
CDK15 UGCG OLFML2B BLNK HSP90B2P SLC16A4 CCDC160 SERPINB7 MVP BAIAP2L1 FHL1 IFIT3 TMEM217B TMEM237 MKI67 FDXR SQOR FOXO1 PITPNM2 GARIN4 SLC2A12 ZDHHC20 TWF1 KAZALD1 SERPINE2
PDZRN4 ERMP1 CNTNAP2 BDKRB2 MT2A TCF7L2 BTN2A3P SPP1 TRIM21 GALNT10 OCIAD2 NUCB2 CYSLTR2 RCN1 ANK3 CDO1 UEVLD MBOAT7 PADI2 MYO5B KCTD12 DDX60 MARCHF10 CPVL PSG9
PYROXD2 TOP1 ARHGAP30 HCLS1 LRRC40 H4C9 LIPA STRIP2 ATP8B1 THSD1 CD82 S100A2 OLFML3 ERLIN1 GPCPD1 KIF20B ARL6IP5 IL21R MFGE8 NAV2 FLNB ASB5 DERA RDH10 PLIN3
SIX1 NFKBIZ CCNG1 ANTXR1 CD99 RRM2B PLCD3 DGKA PKP2 FILIP1 PSMB8 GINM1 TMEM65 COL5A1 APOBEC3B ABCC3 METTL24 RAB8B SMAD5 MYLK SLFN12L KLF5 CANX

Gene set: PMC6855629-pone.0225186.s008.xlsx-Sheet1-DEGs Upregulated In SK-N-SH MEIS1 OE MEIS1
Study: PMC6855629
